Phenotype: Obstipation
Species: Homo sapiens
Database: Human Phenotype Ontology gene annotations
Description: Obstipation is the inability to pass either stool or flatus (gas).
Identifier: HP:0034782
Synonyms: Lack of flatulence; No gas passage
Parent terms: is a Constipation

Genes with this phenotype in their diseases (2):
- DHRSX (dehydrogenase/reductase X-linked): congenital disorder of glycosylation, type 1DD (OMIM:301133, 1/3)
- KDM6B (lysine demethylase 6B): neurodevelopmental disorder with coarse facies and mild distal skeletal abnormalities (OMIM:618505, 1/1)
